behavioral fear response (GO:0001662)
Mus musculus, miEAA, GO Annotations indirect mature

microRNAs (103):
- mmu-let-7b-5p
- mmu-let-7d-5p
- mmu-miR-1187
- mmu-miR-1199-5p
- mmu-miR-124-3p
- mmu-miR-132-3p
- mmu-miR-136-5p
- mmu-miR-148a-3p
- mmu-miR-148b-3p
- mmu-miR-149-5p
- mmu-miR-152-3p
- mmu-miR-15a-5p
- mmu-miR-16-5p
- mmu-miR-181a-5p
- mmu-miR-1904
- mmu-miR-190a-5p
- mmu-miR-1912-3p
- mmu-miR-1927
- mmu-miR-195a-5p
- mmu-miR-1960
- mmu-miR-19b-3p
- mmu-miR-1a-3p
- mmu-miR-201-5p
- mmu-miR-204-5p
- mmu-miR-206-3p
- mmu-miR-210-3p
- mmu-miR-216a-5p
- mmu-miR-216b-5p
- mmu-miR-22-3p
- mmu-miR-223-3p
- mmu-miR-24-3p
- mmu-miR-26a-5p
- mmu-miR-27a-5p
- mmu-miR-297a-5p
- mmu-miR-301b-3p
- mmu-miR-3076-5p
- mmu-miR-3098-3p
- mmu-miR-30a-5p
- mmu-miR-30d-5p
- mmu-miR-30e-5p
- mmu-miR-3105-3p
- mmu-miR-324-3p
- mmu-miR-326-5p
- mmu-miR-329-3p
- mmu-miR-339-5p
- mmu-miR-340-5p
- mmu-miR-344d-3p
- mmu-miR-344e-3p
- mmu-miR-346-3p
- mmu-miR-3473c
- mmu-miR-34a-5p
- mmu-miR-34b-5p
- mmu-miR-362-3p
- mmu-miR-362-5p
- mmu-miR-381-3p
- mmu-miR-410-3p
- mmu-miR-411-5p
- mmu-miR-425-5p
- mmu-miR-429-3p
- mmu-miR-449a-5p
- mmu-miR-452-5p
- mmu-miR-466a-5p
- mmu-miR-466d-5p
- mmu-miR-466e-5p
- mmu-miR-466f-3p
- mmu-miR-466h-5p
- mmu-miR-466i-3p
- mmu-miR-466i-5p
- mmu-miR-466j
- mmu-miR-466k
- mmu-miR-466l-5p
- mmu-miR-466m-5p
- mmu-miR-466n-5p
- mmu-miR-466p-5p
- mmu-miR-466q
- mmu-miR-467f
- mmu-miR-486a-3p
- mmu-miR-486b-3p
- mmu-miR-495-3p
- mmu-miR-497a-5p
- mmu-miR-503-5p
- mmu-miR-5101
- mmu-miR-541-5p
- mmu-miR-5627-3p
- mmu-miR-590-3p
- mmu-miR-669c-3p
- mmu-miR-669f-3p
- mmu-miR-669m-5p
- mmu-miR-692
- mmu-miR-6953-5p
- mmu-miR-6954-5p
- mmu-miR-6996-5p
- mmu-miR-703
- mmu-miR-712-5p
- mmu-miR-758-3p
- mmu-miR-760-5p
- mmu-miR-7a-5p
- mmu-miR-7b-5p
- mmu-miR-880-5p
- mmu-miR-883a-3p
- mmu-miR-883a-5p
- mmu-miR-883b-3p
- mmu-miR-9-5p
